Organism: Homo sapiens
Source: Harmonizome dataset HPO Gene-Disease Associations
Set type: phenotype
Association: gene-phenotype associations by mapping disease genes to disease phenotypes
Measurement: association by data aggregation

Genes (19):
- AIFM1 (apoptosis inducing factor mitochondria associated 1)
- ATP13A2 (ATPase cation transporting 13A2)
- CHRNA1 (cholinergic receptor nicotinic alpha 1 subunit)
- CHRND (cholinergic receptor nicotinic delta subunit)
- CHRNG (cholinergic receptor nicotinic gamma subunit)
- CNTN1 (contactin 1)
- ERBB3 (erb-b2 receptor tyrosine kinase 3)
- GBA1 (glucosylceramidase beta 1)
- GFM1 (G elongation factor mitochondrial 1)
- GLRA1 (glycine receptor alpha 1)
- LAMP2 (lysosome associated membrane protein 2)
- MAPT (microtubule associated protein tau)
- MRPS16 (mitochondrial ribosomal protein S16)
- MTM1 (myotubularin 1)
- PANK2 (pantothenate kinase 2)
- PDE8B (phosphodiesterase 8B)
- SLC52A2 (solute carrier family 52 member 2)
- TH (tyrosine hydroxylase)
- VPS35 (VPS35 retromer complex component)

Gene set: diminished movement
Link: http://compbio.charite.de/hpoweb/showterm?id=HP:0002374
